# copper ion transmembrane transport

Organism: Schizosaccharomyces pombe
Source: Gene Ontology annotations
Aspect: biological process
Evidence codes: IBA biological aspect of ancestor; IEA electronic annotation; ISO sequence orthology; TAS traceable author statement

The directed movement of copper cation across a membrane.

Genes annotated directly (5):
- ctr4 (Cu(2+) transporter complex subunit Ctr4): involved in, IEA; IBA
- frp1 (Fe(3+)-chelate reductase Frp1): involved in, ISO
- ctr5 (Cu transporter complex subunit Ctr5): involved in, IEA; IBA
- ctr6 (Cu transporter Ctr6): involved in, IEA; IBA
- SPOM_SPBC1703.13C (inorganic phosphate transporter): involved in, TAS PMID:33591272; IEA

Further genes annotated to more specific terms (2):
ccc2, mfc1

Identifier: GO:0035434
Synonyms: copper cation transmembrane transport; copper ion membrane transport
Parent terms: is a copper ion transport; is a monoatomic cation transmembrane transport
Child terms with annotated genes: plasma membrane copper ion transport (2); copper ion export (1); copper ion import across prospore membrane (1); copper ion export from vacuole (1)
